# FOXD4 (forkhead box D4)

Organism: Homo sapiens
Source: ChEA3 tissue library, lung
Content: genes co-expressed with the factor in samples of this tissue

Co-expressed genes (300):
RP13-395E19.2, RPL12P40, CH17-39B16.5, RP11-697E2.7, PRAMEF17, MTND5P27, KMT5AP1, RP11-1198D22.1, NPM1P11, AC078899.1, UBTFL8, RP11-1084J3.1, RP11-703I16.3, PAQR9, RP3-455H14.1, RP11-175P19.2, RP11-296E7.1, HOXD8, RP11-603B24.1, RP11-386M24.4, SP9, CTD-2299E8.1, RP4-673D20.6, EEF1B2P3, RPL6P25,
CH17-39B16.1, EEF1A1P31, GIP, RP11-1074O12.1, GCGR, UBQLN4P1, CYCSP35, HTATSF1P1, AC013470.6, RP11-820K3.2, LRRC4C, CACNA1A, SHROOM1, PKMP2, RSKR, ZC2HC1C, SSH1, CPLX4, AC009299.5, OR8B7P, CCNL1, LYPD4, RPS14P4, ZSCAN4, ZNF280B,
KLHL30, JPH3, SLC2A4, MYADML, C3orf80, COMMD4, FOXO3B, BAP1, ZSWIM9, AC091493.1, GUSBP9, MESP1, ALX1, NOG, SLC35F1, RP11-324H7.1, KXD1, PPM1N, PLD5, RP11-421N8.1, ADRA1B, RP11-334E6.2, METTL16, PPIAP19, TTC39C,
RPS7P1, MEMO1, PRCP, WIPF3, ENPP1, CYP2F2P, SLC4A1, HOXA6, AC000367.1, RP11-65B7.2, RSRC1, NKX3-1, NR6A1, OR7E126P, RNF122, CACNG7, HDHD3, SLC26A4, BPNT1, NEK8, MOGAT3, FBXL17, PIGX, AMER3, GBP1P1,
DCLRE1C, EMX2, KLLN, RP11-123C21.2, SLC17A8, MIX23, PCNX2, GRAPL, FADS3, FAM81A, SDC3, BROX, RBFOX3, ARID3A, U2AF1L4, ZNF268, LLNLF-187D8.1, TXNRD3, TWIST1, FGF12, SLC60A2P1, HINT3, SPATA4, STPG2, RP1-34L19.1,
CT55, ADNP, USF1, ASB15, ZNF836, RP5-994D16.11, UBTFL11, RP4-569D19.5, CTD-2410N18.5, TRIM72, SLC13A1, GPM6B, CDKL1, TRIM59, MRPS23, PPARA, PPP1R3F, GPR83, RP11-451G4.2, GCNT4, RP11-503N18.5, TRIM67, TIMM50, CDC42SE1, SUZ12P1,
PJVK, KRTAP5-4, NUS1P1, SLC30A7, EXOC3L4, SCN2B, SULT1A1, ACVR2A, LRRC37A, FOXD4L1, DPP6, EFR3B, ZNG1E, STK33P1, PLAG1, ZNF66, THAP5, COMP, ATP6V1E2, DLX6, ZBTB20, LPIN3, CADPS, GDPGP1, RRN3P3,
SCUBE1, USP27X, FAM234B, PER2, CACNA1E, TRIML2, BCDIN3D, NPAS3, FAM184B, PCDHGA10, SPATA17, ANKRD13D, PDE11A, NANOS1, LRRC19, FAM76A, MNX1, ZNF414, SFI1, HMGN1P14, KPNB1, MIA2, HNRNPA1P40, MDGA2, BTBD7P1,
PPIL6, MARVELD3, LTB4R, RNF215, SLC25A48, ARHGAP44, TRIM41, ABLIM2, RBM22P2, RP11-484L7.1, KCNJ3, EIF3EP2, RP11-24B13.2, UBE2SP2, UNKL, DPF3, ANO5, VSIG10, DCUN1D3, GPLD1, MIXL1, SHOX2, CBX8, SLC16A13, GPR35,
CNKSR2, MAP3K10, ERFE, FAM124A, GDNF, RND2, SERAC1, GABBR2, LBX2, B3GAT2, SLC41A2, RPS3AP46, DSTNP1, ZNF969P, ZNF570, MTHFD2P1, GJD2, RAB5C, ZNF546, RAD52, FOXP2, POU4F3, B4GALT1, CCNO, AC017104.4,
ZSWIM1, EEF1A1P9, RP11-315D16.2, MCOLN3, ZNF320, HMGB3P10, PCDHA5, RPL23AP21, MS4A10, RP1-101K10.4, OR2H5P, SLC3A1, FAM110B, RHOXF2B, NRG2, SIX3, RRS1, ZNF285BP, CEP152, RP11-197B12.1, PCSK6, RP4-597N16.1, MREGP1, RTN4IP1, MVP,
PAK5, RP11-565J7.1, TOX4, DNASE1, HNRNPA0, TCAF1P1, CTD-2062F14.2, DR1, ZNF48, NOX4, LGI1, RRP15, KCNK12, RP4-612B18.3, FIZ1, PDZD7, RAB2B, PITX1, NTNG1, IL5RA, PHF21B, AP001331.1, KBTBD7, MRPL40P1, OSBPL6
